# neuron projection regeneration (GO:0031102)

Organism: Danio rerio
Source: FishEnrichr library GO Biological Process 2018
Set type: genes annotated to a Gene Ontology biological process

Genes (24):
apoa1a, apoa1b, apoa4a, apoa4b, apoea, apoeb, ascl1a, cnp, csrp1a, dcc, dpysl2b, gap43, hmgb1a, l1camb, lgmn, lingo1a, mcamb, mvp, neurog1, ptena, rtn4b, sema4d, si:dkey-7f3, zgc:162608
